# GOBP_POSITIVE_REGULATION_OF_LIPID_TRANSPORT

Organism: Homo sapiens
Source: MSigDB 2026.2.Hs, GO biological process

positive regulation of lipid transport

Members (82):
PTCH1, ABCG1, RXRA, PPARG, EEPD1, DAB2, NTSR1, LPCAT3, LIPG, ABCA1, MIR206, ZDHHC8, ADIPOQ, MIF, APOA1, LDLRAP1, MYB, LPL, PRELID1, CES1, CYP4A11, PRAP1, PLA2G10, SPP1, ABCG4,
CRH, PLA2R1, CDC50A, AVPR1B, PON1, LRP1, ABCB4, ABCA8, NR1H3, FASLG, ABCA7, OXT, CYP19A1, PLTP, ATP8A2, GHRL, GAL, ABCA5, TREM2, PLA2G2A, APOE, IL1B, ANXA2, XRCC4, GPS2,
DBI, ACSL1, ABCA13, MPO, P2RX4, SIRT1, ACSL5, ABCA12, NKX3-1, DENND5B, ABCA3, RETN, PITPNM2, GPIHBP1, NMB, TRIAP1, ECRG4, SCP2, BMP6, FABP3, NFKB1, PLA2G7, CYP4F2, CETP, EDN1,
TAC1, NR1H2, TNFRSF11A, C1QTNF1, TNFSF11, CAV1, GALR1

Exact source: GO:0032370
